GO term: fatty acid biosynthetic process
Species: Dictyostelium discoideum
Database: Gene Ontology annotations
Description: The chemical reactions and pathways resulting in the formation of a fatty acid, any of the aliphatic monocarboxylic acids that can be liberated by hydrolysis from naturally occurring fats and oils. Fatty acids are predominantly straight-chain acids of 4 to 24 carbon atoms, which may be saturated or unsaturated; branched fatty acids and hydroxy fatty acids also occur, and very long chain acids of over 30 carbons are found in waxes.
Identifier: GO:0006633
Synonyms: fatty acid anabolism; fatty acid biosynthesis; fatty acid formation; fatty acid synthesis
Parent terms: is a fatty acid metabolic process; is a lipid biosynthetic process; is a monocarboxylic acid biosynthetic process
Child terms with annotated genes: unsaturated fatty acid biosynthetic process (6); fatty acid elongation (10); long-chain fatty acid biosynthetic process (4); very long-chain fatty acid biosynthetic process (10); medium-chain fatty acid biosynthetic process (1)
Aspect: biological process
Evidence codes: IBA biological aspect of ancestor; IEA electronic annotation; IEP expression pattern; IMP mutant phenotype; ISS sequence or structural similarity

Genes annotated directly (5):
- pks17 (beta-ketoacyl synthase family protein): involved in, IMP PMID:24521843; IEA; IBA
- pks5 (beta-ketoacyl synthase family protein): involved in, IMP PMID:36252029; IEA; IBA
- accA (acetyl-CoA carboxylase): acts upstream of or within, ISS | involved in, IEA; IBA
- mecr (2-enoyl thioester reductase): acts upstream of or within, ISS
- pks16 (beta-ketoacyl synthase family protein): involved in, IEP PMID:24521843; IEA; IBA

Genes annotated directly: involved in, IBA (11):
DDB_G0281965, acly, pks26, DDB_G0289539, DDB_G0269356, DDB_G0276337, pks45, DDB_G0276321, pks15, DDB_G0287501, DDB_G0294627

Genes annotated directly: involved in, IEA; IBA (37):
DDB_G0270558 DDB_G0275269 DDB_G0290089 pks10 pks13 pks14 pks18 pks19 pks2 pks21 pks22 pks23 pks24 pks25 pks27 pks28 pks29 pks3 pks30 pks31 pks32 pks33 pks34 pks35 pks36
pks38 pks39 pks40 pks41 pks42 pks44 pks6 pks7 pks8 pks9 stlA stlB

Genes annotated directly: involved in, IEA (7):
cutA, DDB_G0275923, DDB_G0278113, DDB_G0278683, DDB_G0286679, gpsn2, ndufab1

Further genes annotated to more specific terms (17):
- abhd (abhydrolase domain-containing protein)
- dcd2A (acid ceramidase)
- dcd2B (neutral/alkaline nonlysosomal ceramidase family protein)
- DDB_G0270106 (hypothetical protein)
- DDB_G0270312 (GNS1/SUR4 family protein)
- DDB_G0271066 (hypothetical protein)
- DDB_G0272012 (GNS1/SUR4 family protein)
- DDB_G0273105 (cytochrome b5 domain-containing protein)
- DDB_G0273837 (delta 9 fatty acid desaturase)
- DDB_G0274669 (hypothetical protein)
- DDB_G0277569 (GNS1/SUR4 family protein)
- DDB_G0288801 (cytochrome b5 domain-containing protein)
- DDB_G0294553 (delta 5 fatty acid desaturase)
- eloA (GNS1/SUR4 family protein)
- fadA (delta 5 fatty acid desaturase)
- fadB (delta 5 fatty acid desaturase)
- sre1 (steroid isomerase)
